GO term: liver regeneration
Species: Homo sapiens
Database: Gene Ontology annotations
Description: The regrowth of lost or destroyed liver.
Identifier: GO:0097421
Parent terms: is a liver development; is a animal organ regeneration
Aspect: biological process
Evidence codes: IDA direct assay; IEA electronic annotation; ISS sequence or structural similarity

Genes annotated directly (3):
- AURKA (aurora kinase A): acts upstream of or within, IDA PMID:19435814
- CEBPB (CCAAT enhancer binding protein beta): involved in, ISS; IEA
- IL6 (interleukin 6): involved in, ISS

Genes annotated directly: involved in, IEA (23):
CA3 CLDN1 CPT1A CSNK2A2 FLT3 GLI1 GUCD1 IHH IL10 PCNA PNPT1 PRMT5 PTCH1 RAP1A SERPINA10 SLC22A4 SLC7A5 SRSF5 TAT TGFB1 TNF UCP2 VTN
